Pseudomonas putida B6-2: curated Gene Ontology annotations
Source: UniProt-GOA
Evidence codes: ISS sequence or structural similarity

ADP-ribosylarginine-[protein] hydrolase activity (molecular function, GO:0003875)
- tri1 (ADP-ribosylarginine hydrolase Tri1): enables, ISS
